GO term: lipid biosynthetic process
Species: Arabidopsis thaliana
Database: Gene Ontology annotations
Description: The chemical reactions and pathways resulting in the formation of lipids, compounds soluble in an organic solvent but not, or sparingly, in an aqueous solvent.
Identifier: GO:0008610
Synonyms: lipid anabolism; lipid biosynthesis; lipid formation; lipid synthesis; lipogenesis
Parent terms: is a lipid metabolic process; is a biosynthetic process
Child terms with annotated genes: fatty acid biosynthetic process (152); steroid biosynthetic process (60); isoprenoid biosynthetic process (163); phospholipid biosynthetic process (173); glycolipid biosynthetic process (54); sphingolipid biosynthetic process (40); glycerolipid biosynthetic process (150); neutral lipid biosynthetic process (33); sulfolipid biosynthetic process (3); fatty acid derivative biosynthetic process (29)
Aspect: biological process
Further genes annotated only to more specific terms: 575
Evidence codes: IBA biological aspect of ancestor; IDA direct assay; IEA electronic annotation; IMP mutant phenotype

Genes annotated directly (9):
- SSI2 (Plant stearoyl-acyl-carrier-protein desaturase family protein): acts upstream of or within, IMP PMID:12232421
- CYP86A8 (cytochrome P450, family 86, subfamily A, polypeptide 8): acts upstream of or within, IMP PMID:32519347
- PLDP1 (phospholipase D P1): acts upstream of or within, IDA PMID:28325849 | involved in, IEA
- WRI1 (Integrase-type DNA-binding superfamily protein): acts upstream of or within, IMP PMID:9733529
- KCS10 (3-ketoacyl-CoA synthase 10): acts upstream of or within, IMP PMID:10559443
- PLDP2 (phospholipase D P2): acts upstream of or within, IDA PMID:28325849 | involved in, IEA
- AT3G07700 (Protein kinase superfamily protein): involved in, IMP PMID:25809944; IBA
- AT4G10030 (alpha/beta-Hydrolases superfamily protein): acts upstream of or within, IMP PMID:26589672
- AT3G58830 (haloacid dehalogenase (HAD) superfamily protein): acts upstream of or within, IMP PMID:27614107

Genes annotated directly: involved in, IEA (17):
AT1G02190, AT2G37700, AT3G02590, AT4G22755, CAS1, CER1, CER3, LpxA, SBH1, SBH2, SMO1-1, SMO1-2, SMO2-1, SMO2-2, SQS1, SQS2, STE1

Genes annotated directly: involved in, IBA (40):
RXF26, AT3G14820, AT5G03820, AT1G23500, ATH13, AT1G20120, EXL4, AT4G26790, AT1G20132, AT1G75890, AT1G73610, AT2G40250, AT2G42990, AT5G42170, AT5G03810, AT2G31550, AT2G30220, AT3G53100, AT1G75880, AT5G45950, AT1G20130, AT2G30310, AT1G20135, AT2G31540, AT5G22810,
EXL6, AT1G75920, AT5G45960, AT1G58725, AT3G43570, AT3G43550, AT3G16370, AT1G06990, AT5G63170, AT2G24560, AT1G59406, AT1G58525, AT1G59030, AT1G75900, AT2G04570
